ELF4 (E74 like ETS transcription factor 4)
Homo sapiens, ChEA3 tissue library, all tissues

Content: genes co-expressed with the factor in samples of this tissue

Co-expressed genes (300):
VASP, FMNL1, TGFB1, EFHD2, MYO9B, ARAP1, AP5B1, PPP1R18, GRK2, THEMIS2, LYN, NBEAL2, EHBP1L1, TRIM25, PRKCD, ADGRE5, ARRB2, SH3BP1, STAT6, GMIP, GNAI2, NADK, HCK, WAS, ADAM8,
KLF13, PLCB2, FGR, LILRB3, TNFRSF1B, SPI1, PIK3R5, STX11, ARHGAP30, NCF2, MYO1F, TCIRG1, TYK2, VSIR, MCL1, CSK, LAPTM5, APOBR, ARHGAP27, GRK6, LILRB2, SMAP2, NOD2, MPEG1, SBNO2,
CSF2RB, TLN1, RIN3, CYTH1, ARHGAP45, HLA-B, COTL1, ITGAX, RAB35, STXBP2, TMEM127, IL17RA, GPSM3, RELT, RPS6KA1, DNM2, MAPKAPK2, SUN2, LCP1, PRMT2IP, NFAM1, CTSS, AOAH, SIPA1, MYO1G,
CFP, UNC13D, MSN, MGAT1, STK40, FBRS, ZDHHC18, HLA-A, ARHGEF1, SECTM1, LRP10, SHKBP1, RASSF5, IL10RA, WIPF1, HCLS1, MAN2B1, XPO6, ADCY7, PIK3CD, DOCK2, TLR2, ARHGEF2, AKNA, OGFR,
BCL3, ZYX, ANXA11, CTDSP1, PPP6R1, CORO1A, PLEKHO2, OSCAR, ARHGAP4, ISY1-RAB43, CDC42SE1, NCF1B, CD300LB, MAP3K3, TLR8, PTPN6, LRRC25, DOK3, C5AR1, RHOG, PILRA, EVI2B, ALOX5, RARA, ITGAM,
NLRC5, TRAPPC14, MYD88, FOSL2, HLA-E, PTK2B, LGALS9, LILRA1, NCKAP1L, NCF1, RAPGEF1, TRAPPC10, LSP1, ABCA7, CYTH4, TNIP1, MOB3A, ELL, DENND4B, TAP1, UNC93B1, LITAF, LRCH4, HLA-C, CCR1,
ABTB1, PTAFR, TREM1, R3HDM4, CHST11, RPS6KA4, PLBD1, CCDC88B, FPR1, PPM1M, PBX2, PXN, EML3, SIRPB1, RXRA, PACS1, TNFAIP2, CRTC2, DCAF15, SIGLEC9, NCF1C, EHD1, TNFRSF14, LASP1, RNF19B,
DOCK8, MYH9, STAT5B, KDM2A, HK3, HELZ2, SLC6A6, PARVG, IL6R, ATG16L2, RNF166, TLR4, SIGLEC5, DIAPH1, ADGRE2, SELPLG, SIRPB2, PREX1, RGS14, PPP1R9B, UPF1, TFE3, FCN1, PICALM, TEP1,
SIGLEC14, NRROS, DPEP2, WDTC1, TAGLN2, WDR1, LCP2, FURIN, CHST15, GRN, TYROBP, STK10, FRAT1, ACTR2, NFKB2, P2RY13, ICAM3, FCGR2C, C11orf21, NCF4, IMPDH1, CD4, AC018755.18, PARP10, GLT1D1,
ARHGEF18, FGD3, LILRA6, ARHGAP9, RAB5C, APBB1IP, CYBA, TICAM1, GNB2, ZDHHC5, TNFRSF1A, TNFRSF10C, CEACAM3, PPM1F, RASGRP4, ATP2A3, GAK, SMCR8, AQP9, RASGRP2, ITGAL, CXCR1, TATDN2, MX2, TMC6,
TFEB, SEPTIN9, UBALD2, EMILIN2, IGF2R, RELB, ZNF710, ANAPC2, KHNYN, RAC2, IRF1, ZNF592, CD53, IL4R, TREML2, PTPRE, ZDHHC7, TGOLN2, SIRPA, KDM6B, CHPF2, ARHGAP25, SLC12A9, TYMP, CMTR1,
ADA2, ZNF865, MXD1, KLF16, ADGRG3, MAP3K11, HRH2, REXO1, TMEM164, SP1, C19orf38, WDR81, CEBPB, SYK, SZRD1, PTPRJ, PNPLA6, CYBB, STAT5A, MMP25, FLII, SLC15A3, DYSF, FERMT3, PIK3AP1
